normal cytoplasmic microtubules during cellular response to pheromone
Schizosaccharomyces pombe, PomBase single-locus phenotype annotations

A physical cellular phenotype in which the amount, distribution, and morphology of cytoplasmic microtubules is normal (i.e. indistinguishable from wild type) during a cellular response to a pheromone.

Identifier: FYPO:0007810
Synonyms: normal cytoplasmic microtubule morphology during cellular response to pheromone; normal cytoplasmic microtubules during response to pheromone; normal microtubules during cellular response to pheromone
Parent terms: is a normal cytoplasmic microtubules

Genes whose perturbation gives this phenotype (3):
- tea1 (cell end marker Tea1): tea1delta (deletion, microscopy) PMID:11950884
- tea2 (kinesin family plus-end directed microtubule motor Tea2): tea2-1 (amino_acid_mutation, Not assayed or wild type, microscopy) PMID:11950884
- tip1 (CLIP170 family protein Tip1): tip1delta (deletion, microscopy) PMID:11950884
